GO term: T-helper 2 cell differentiation
Species: Gallus gallus
Database: Gene Ontology annotations
Description: The process in which a relatively unspecialized T cell acquires specialized features of a T-helper 2 (Th2) cell. A Th2 cell is a CD4-positive, alpha-beta T cell that has the phenotype GATA-3-positive and produces interleukin-4.
Identifier: GO:0045064
Parent terms: is a alpha-beta T cell activation involved in immune response; is a T cell differentiation involved in immune response; is a T-helper cell differentiation; part of type 2 immune response
Aspect: biological process
Evidence codes: IEA electronic annotation

Genes annotated directly (3):
- GATA3 (GATA binding protein 3): involved in, IEA
- KMT2A (lysine methyltransferase 2A): involved in, IEA
- MYB (MYB proto-oncogene, transcription factor): involved in, IEA
